Organism: Homo sapiens
Source: Enrichr library Rummagene transcription factors
Set type: gene sets mined from supplementary tables of open-access papers
Resource: https://rummagene.com/

Genes (429):
AARS1, ABLIM3, ACBD6, ACLY, ACP1, ACTB, ACTBL2, ACTC1, ACTN1, ACTN4, AFDN, AHCY, AHNAK, AHNAK2, AJUBA, AMOT, AMOTL1, AMOTL2, AMPD2, ANKFY1, ANXA1, ANXA2, ANXA2P2, ANXA6, AP3B1,
AP3D1, B4GALT4, BCLAF1, BNC1, BNC2, BSG, C2CD5, C3, C4A, C4B, C4B_2, C5, CALD1, CALM1, CAP1, CAPZA2, CAPZB, CAV1, CAVIN1, CDH2, CDR2, CENPC, CFL1, CHD4, CIZ1,
CLIC1, CLTC, CMPK1, CNN1, CNN2, CNN3, CNOT12, COL12A1, COL18A1, COLGALT1, COPA, CORO1B, CORO1C, CPNE3, CSE1L, CSRP1, CSRP2, CTNNA1, CTNNB1, CTNND1, CTTN, CTTNBP2NL, CUL4A, DARS1, DBN1,
DDX1, DDX17, DDX39A, DDX3X, DDX5, DEK, DHX30, DHX9, DLG5, DNAJA1, DNM1L, DPYSL2, DPYSL3, DRG1, DYNC1H1, DYNLL1, EEF1A1, EEF1A1P5, EEF1G, EEF2, EIF2A, EIF3A, EIF3B, EIF3I, EIF4A1,
EIF4A3, EIF4H, EIF5A, EIF5AL1, EIF5B, ELAVL1, EMD, ENO1, ERBIN, ERC1, ERP44, EWSR1, EZR, FASN, FEN1, FERMT2, FHL1, FHL2, FILIP1L, FKBP3, FLG2, FLNA, FLNB, FLNC, FN1,
FRMD6, FUS, GANAB, GAPDH, GBE1, GDI2, GEMIN4, GOLGA4, H1-0, H1-10, H1-4, H1-5, H2AC4, H2AC8, H2BC11, H2BC13, HDLBP, HMGB1, HMGB2, HNRNPA0, HNRNPA1, HNRNPA1L2, HNRNPA1L3, HNRNPA2B1, HNRNPA3,
HNRNPC, HNRNPCL1, HNRNPCL2, HNRNPCL4, HNRNPD, HNRNPF, HNRNPH1, HNRNPH3, HNRNPK, HNRNPL, HNRNPM, HNRNPU, HRG, HRNR, HSF1, HSP90AA1, HSP90AA4P, HSP90AB1, HSP90AB3P, HSPA1A, HSPA1L, HSPA5, HSPA8, HSPB1, HYOU1,
IGF2BP2, IGLL1, IGLL5, IKZF2, ILF2, ILF3, INTS3, IPO5, JUP, KHDRBS1, KHSRP, KIF5B, KTN1, LASP1, LATS2, LBR, LEMD2, LEMD3, LIG3, LIMA1, LIMD1, LIN7C, LMNA, LMNB1, LMNB2,
LMO7, LPP, LUC7L2, MACROH2A1, MAGI1, MAGI2, MAP4, MAP4K4, MAPRE1, MATR3, MCM3, MOB4, MPDZ, MSN, MTA2, MTCL1, MTHFD1, MYH10, MYH11, MYH14, MYH9, MYL12A, MYL12B, MYL6, MYL9,
MYO18A, NACA, NAP1L1, NCAPG, NCOA5, NEK10, NF2, NME1, NONO, NPM1, NUCLEOLIN, PA2G4, PABPC1, PABPC3, PAICS, PALS1, PARD3, PARD3B, PARP1, PCBP2, PDAP1, PDLIM1, PDLIM5, PDLIM7, PDZD11,
PFN1, PHGDH, PHLDB2, PIN1, PKM, PKP2, PKP4, PLEC, PLEKHA5, PLEKHA7, PNN, PPIA, PPME1, PPP1CA, PPP1R12A, PPP2CB, PPP2R1A, PRDX2, PRDX5, PRKAR1A, PRKCA, PRKDC, PRMT1, PRPF40A, PRSS1,
PRSS2, PRSS3, PRSS3P2, PTBP1, PTPN14, PTPRF, RAB10, RACK1, RAI14, RAN, RASSF8, RBBP4, RBM4, RBMX, RNF214, RNH1, RPL11, RPL12, RPL13, RPL13A, RPL14, RPL15, RPL17, RPL18, RPL19,
RPL21, RPL22, RPL23A, RPL24, RPL27, RPL27A, RPL29, RPL3, RPL31, RPL32, RPL35A, RPL37A, RPL37AP8, RPL4, RPL5, RPL6, RPL7, RPL7A, RPL8, RPL9, RPN1, RPS11, RPS14, RPS15A, RPS16,
RPS2, RPS20, RPS24, RPS26, RPS26P11, RPS27L, RPS28, RPS3, RPS3A, RPS6, RPS7, RPS8, RPS9, RPSA, RPSA2, RRBP1, RRM1, RTCB, RTRAF, S100A11, SEPTIN6, SEPTIN7, SET, SETSIP, SFN,
SFPQ, SIPA1L3, SLC9A6, SMC2, SMC4, SND1, SNRNP200, SPTBN1, SRRM2, SRRT, SRSF1, SRSF10, SRSF2, SRSF4, SRSF7, SRSF9, SSRP1, STAT1, STAU1, STIP1, STMN1, STRN3, SUMO2, SUN2, SUPT16H,
SYNCRIP, TAGLN, TAGLN2, TCEA1, TGFB1I1, TJP1, TJP2, TLN1, TMPO, TNPO1, TOP1, TOP2A, TP53BP2, TPM1, TPM2, TPM3, TPM4, TRA2B, TRAP1, TRIM25, TRIM28, TRIOBP, TRIP6, TSLIG3B, TUBA1B,
TUBB, TUBB2A, TUBB3, TUBB4A, TUBB4B, TUBB6, U2AF2, UACA, UPF1, UTRN, VASP, VCL, VIM, VPS26C, WDR1, XPO1, XRCC5, XRCC6, YAP1, YBX1, YWHAB, YWHAE, YWHAG, YWHAQ, YWHAZ,
ZC3H15, ZC3H7B, ZFYVE16, ZYX

Gene set: PMC9464213-41467 2022 33063 MOESM11 ESM.xlsx-BNC2 Replicate3 Proteins-Gene Name BNC2
Study: PMC9464213
